# PLEKHA3

Organism: Homo sapiens
Source: miEAA, NPInter mature

microRNAs (77):
hsa-miR-138-2-3p hsa-miR-224-3p hsa-miR-302b-3p hsa-miR-106a-3p hsa-miR-17-3p hsa-miR-520a-3p hsa-miR-196b-3p hsa-miR-30e-3p hsa-miR-519a-3p hsa-miR-4282 hsa-miR-3133 hsa-miR-145-3p hsa-miR-372-3p hsa-miR-155-3p hsa-miR-20a-3p hsa-miR-30d-3p hsa-miR-98-5p hsa-miR-520d-3p hsa-miR-561-3p hsa-miR-1236-3p hsa-miR-520b-3p hsa-miR-216b-5p hsa-miR-518f-3p hsa-miR-20b-3p hsa-miR-106b-3p
hsa-miR-3157-5p hsa-miR-488-3p hsa-miR-519c-3p hsa-miR-520f-3p hsa-miR-522-3p hsa-miR-497-3p hsa-miR-361-3p hsa-miR-330-3p hsa-miR-302e hsa-miR-4458 hsa-miR-519d-3p hsa-miR-548x-3p hsa-miR-526a-5p hsa-miR-218-1-3p hsa-miR-302a-3p hsa-miR-302c-3p hsa-miR-4268 hsa-miR-93-3p hsa-miR-4310 hsa-miR-4328 hsa-miR-548d-3p hsa-miR-30a-3p hsa-miR-877-3p hsa-miR-302d-3p hsa-miR-4272
hsa-miR-520e-3p hsa-miR-548o-3p hsa-miR-196a-3p hsa-miR-523-3p hsa-miR-520c-3p hsa-miR-142-3p hsa-miR-183-3p hsa-miR-494-3p hsa-miR-3120-3p hsa-miR-518d-3p hsa-miR-362-3p hsa-miR-130b-3p hsa-miR-382-3p hsa-miR-30c-1-3p hsa-miR-519b-3p hsa-miR-518e-3p hsa-miR-30b-3p hsa-miR-1323 hsa-miR-570-3p hsa-miR-373-3p hsa-miR-329-3p hsa-miR-4500 hsa-miR-141-3p hsa-miR-512-3p hsa-miR-2115-3p
hsa-miR-526b-3p hsa-miR-186-3p
